Organism: Xenopus laevis
Source: Gene Ontology annotations
Aspect: cellular component
Evidence codes: IEA electronic annotation

Genes annotated directly (2):
- bola1.L (bolA family member 1 L homeolog): part of, IEA
- bola1.S (bolA family member 1 S homeolog): part of, IEA

Further genes annotated to more specific terms (8):
- ciao1.S
- ciao2b.L
- ciao2b.S
- isca2.L
- iscu.L
- iscu.S
- mms19.L
- nfs1.L (NFS1 cysteine desulfurase L homeolog)

GO term: iron-sulfur cluster assembly complex
A protein complex capable of assembling an iron-sulfur (Fe-S) cluster.
Identifier: GO:1990229
Parent terms: is a protein-containing complex; part of cytoplasm
Child terms with annotated genes: cytosolic [4Fe-4S] assembly targeting complex (4); mitochondrial [2Fe-2S] assembly complex (3); mitochondrial [4Fe-4S] assembly complex (1)
